# mRNA cytidine N-acetyltransferase activity

Organism: Homo sapiens
Source: Gene Ontology annotations
Aspect: molecular function
Evidence codes: IBA biological aspect of ancestor; IDA direct assay; IEA electronic annotation

Catalysis of the reaction: a cytidine in mRNA + acetyl-CoA + ATP + H2O = ADP + an N(4)-acetylcytidine in mRNA + CoA + H+ + phosphate.

Genes annotated directly (1):
- NAT10 (N-acetyltransferase 10): enables, IDA PMID:30449621; IDA PMID:35679869; IBA; IEA

Identifier: GO:0106162
Parent terms: is a N-acetyltransferase activity; is a catalytic activity, acting on a nucleic acid
